miR-99b
Homo sapiens, miRecords validated targets

Validated targets (1):
- RAVER2 (ribonucleoprotein, PTB binding 2): PMID 17637574
